# ovarian follicle cell development (GO:0030707)

Organism: Drosophila melanogaster
Source: FlyEnrichr library GO Biological Process GeneRIF
Set type: genes linked to the term through PubMed papers that mention both

Genes (23):
spn-B, Cp36, kug, Mlh1, piwi, trk, Stat92E, Egfr, Ptp61F, armi, fs(1)Yb, kay, brm, kdu, Lar, spn-A, Septin5, Septin2, tsl, gro, Six4, chic, tor
